# DGKZ

Organism: Homo sapiens
Source: miEAA, NPInter mature

microRNAs (13):
- hsa-miR-1228-3p
- hsa-miR-30e-3p
- hsa-miR-30c-1-3p
- hsa-miR-548c-3p
- hsa-miR-331-3p
- hsa-miR-543
- hsa-miR-3133
- hsa-miR-370-3p
- hsa-miR-30d-3p
- hsa-miR-30a-3p
- hsa-miR-30b-3p
- hsa-miR-186-3p
- hsa-miR-1976
